ARH047108
Homo sapiens, Probes & Drugs

Targets (5):
- CYP2D6 (cytochrome P450 family 2 subfamily D member 6 (gene/pseudogene)): biochemical pActivity 5.04
- CYP2C19 (cytochrome P450 family 2 subfamily C member 19): biochemical pActivity 4.7
- CYP3A4 (cytochrome P450 family 3 subfamily A member 4): biochemical pActivity 5.42
- CYP2C9 (cytochrome P450 family 2 subfamily C member 9): biochemical pActivity 5.44
- CYP1A2 (cytochrome P450 family 1 subfamily A member 2): biochemical pActivity 5.37
